PD224346
Homo sapiens, Probes & Drugs

Targets (4):
- ADORA1 (adenosine A1 receptor): covalent; biochemical pActivity 8.22
- ADORA2A (adenosine A2a receptor): biochemical pActivity 7.5
- ADORA2B (adenosine A2b receptor): biochemical pActivity 7.64
- ADORA3 (adenosine A3 receptor): biochemical pActivity 7.4
